Organism: Homo sapiens
Source: Harmonizome dataset GeneSigDB Published Gene Signatures
Set type: PubMedID
Association: gene-PubMedID associations by PubMedID of publication reporting gene signature
Measurement: association by data aggregation

Genes (34):
DUSP8, ARHGDIB, CHI3L2, RAP1A, SEPTIN2, FN1, HLA-DRA, LRP1, EEF1A1, CTNND2, CALM1, MAPK10, VEGFA, PTN, VIM, NTF3, PLXNA3, TNC, HLA-G, CDH5, EGFR, SPARC, NME1, TYRO3, GUK1,
CDK6, CDK4, ADCYAP1R1, CD9, PDGFRA, CDKN2D, LRPAP1, TIMP3, ITGB8

Gene list: 14583454-TableS2
Study: PMID:14583454
Link: http://genesigdb.org/genesigdb/signaturedetail.jsp?signatureId=14583454-TableS2
